DPAGT1-CDG
Homo sapiens, Orphanet rare diseases and associated genes

DPAGT1-CDG is a form of congenital disorders of N-linked glycosylation characterized by hypotonia, intractable seizures, developmental delay, microcephaly and severe fetal hypokinesia. Additional features that may be observed include apnea and respiratory deficiency, cataracts, joint contractures, vermian hypoplasia, dysmorphic features (esotropia, arched palate, micrognathia, finger clinodactyly, single flexion creases) and feeding difficulties. The disease is caused by loss-of-function mutations in the gene DPAGT1  (11q23.3).

Identifier: ORPHA:86309
Parent terms: is a Disorder of protein N-glycosylation; is a Congenital disorder of glycosylation with epilepsy as a major feature; is a Rare syndromic intellectual disability without multiple congenital anomalies/dysmorphic syndrome

Associated genes (1):
- DPAGT1 (dolichyl-phosphate N-acetylglucosaminephosphotransferase 1): disease-causing germline mutation(s) (loss of function), PMID:20301507
